# Norum disease

Organism: Saccharomyces cerevisiae S288C
Source: Alliance of Genome Resources disease annotations
Evidence codes: IEA electronic annotation

An autosomal recessive disorder of lipoprotein metabolism caused by mutation of LECITHIN CHOLESTEROL ACYLTRANSFERASE gene. It is characterized by low HDL-cholesterol levels, and the triad of CORNEAL OPACITIES; HEMOLYTIC ANEMIA; and PROTEINURIA with renal failure.

Associated genes (1):
- LRO1 (phospholipid:diacylglycerol acyltransferase): implicated via orthology, IEA based on LCAT (Hsa), Lcat (Mmu)

Identifier: DOID:1391
Synonyms: alpha LCAT deficiency; alpha Lecithin Cholesterol Acyltransferase Deficiency; dyslipoproteinemic corneal dystrophy; FED; Fish Eye Disease; LCATA Deficiencies
Parent terms: is a hypolipoproteinemia; is a Hypoalphalipoproteinemias
